# PDGF Pathway

Organism: Homo sapiens
Source: miEAA, miRPathDB WikiPathways mature

microRNAs (67):
- hsa-miR-21-5p
- hsa-miR-5089-3p
- hsa-miR-29a-3p
- hsa-miR-4691-3p
- hsa-miR-21-3p
- hsa-miR-487a-3p
- hsa-miR-4261
- hsa-miR-181a-5p
- hsa-miR-31-5p
- hsa-miR-23b-3p
- hsa-miR-9-3p
- hsa-miR-146a-5p
- hsa-miR-4643
- hsa-miR-125a-5p
- hsa-miR-4519
- hsa-miR-148a-3p
- hsa-let-7a-5p
- hsa-miR-2054
- hsa-miR-4741
- hsa-miR-1268a
- hsa-miR-5581-3p
- hsa-miR-146b-5p
- hsa-miR-126-3p
- hsa-miR-323a-3p
- hsa-miR-139-5p
- hsa-miR-34a-5p
- hsa-miR-3157-5p
- hsa-miR-448
- hsa-miR-4632-3p
- hsa-miR-585-3p
- hsa-miR-15a-5p
- hsa-miR-143-3p
- hsa-miR-4720-3p
- hsa-miR-429
- hsa-miR-221-3p
- hsa-miR-4675
- hsa-miR-224-5p
- hsa-miR-433-3p
- hsa-miR-1178-3p
- hsa-miR-200b-3p
- hsa-miR-497-5p
- hsa-miR-133b
- hsa-miR-101-3p
- hsa-miR-200c-3p
- hsa-miR-223-3p
- hsa-miR-483-3p
- hsa-miR-29c-3p
- hsa-miR-371b-3p
- hsa-miR-1268b
- hsa-miR-195-5p
- hsa-miR-6816-3p
- hsa-miR-29b-3p
- hsa-miR-4703-3p
- hsa-miR-3134
- hsa-miR-30c-5p
- hsa-miR-19a-3p
- hsa-miR-155-5p
- hsa-miR-3936
- hsa-miR-23a-3p
- hsa-miR-542-3p
- hsa-miR-550a-3p
- hsa-miR-203a-3p
- hsa-miR-4804-3p
- hsa-miR-6813-5p
- hsa-miR-451a
- hsa-miR-214-3p
- hsa-miR-200a-3p
